PMC5409000 F6
Homo sapiens, Enrichr library PFOCR Pathways 2023

Study: PMC5409000
Set type: genes read from a pathway figure of a published paper
Resource: https://pfocr.wikipathways.org/

Genes (9):
CCN2, EGFR, JAK2, PXN, RELA, SRC, STAT3, TEAD1, TRAF2
